endosome organization
Macaca mulatta, Gene Ontology annotations

A process that is carried out at the cellular level which results in the assembly, arrangement of constituent parts, or disassembly of endosomes.

Identifier: GO:0007032
Synonyms: endosome organisation
Parent terms: is a vesicle organization; part of endomembrane system organization
Child terms with annotated genes: multivesicular body organization (16); endosomal lumen acidification (1); intralumenal vesicle formation (1); endosome membrane tubulation (4)
Aspect: biological process
Evidence codes: IBA biological aspect of ancestor; IEA electronic annotation

Genes annotated directly (1):
- FHIP1B (FHF complex subunit HOOK interacting protein 1B): involved in, IEA; IBA

Genes annotated directly: involved in, IEA (18):
AKTIP, BLOC1S6, CHMP2B, DNAJC13, DNM1, EXOC8, HOOK1, HOOK2, HOOK3, LAPTM4B, PLEKHA3, PLEKHA8, RAB22A, RNF26, SNX10, SNX33, UBR4, WASHC4

Genes annotated directly: involved in, IBA (7):
LOC694628 PI4K2A PI4K2B PLEKHF2 USP50 VPS11 WASHC5

Genes annotated directly: involved in, IBA; IEA (6):
- ARFGEF2 (ADP ribosylation factor guanine nucleotide exchange factor 2)
- PHETA2 (PH domain containing endocytic trafficking adaptor 2)
- PLEKHF1 (pleckstrin homology and FYVE domain containing 1)
- SQSTM1 (sequestosome 1)
- USP8 (ubiquitin specific peptidase 8)
- VPS18 (VPS18 core subunit of CORVET and HOPS complexes)

Further genes annotated to more specific terms (22):
- A0A1D5QK65
- A0A5F8A6J7
- CHMP4A (charged multivesicular body protein 4A)
- CHMP4B (charged multivesicular body protein 4B)
- CHMP4C (charged multivesicular body protein 4C)
- CORO1C (coronin 1C)
- RAB11A (RAB11A, member RAS oncogene family)
- SNF8 (SNF8 subunit of ESCRT-II)
- SNX1 (sorting nexin 1)
- SNX3 (sorting nexin 3)
- SNX5 (sorting nexin 5)
- STAM (signal transducing adaptor molecule)
- STAM2 (signal transducing adaptor molecule 2)
- TM9SF1 (transmembrane 9 superfamily member 1)
- TMCC1 (transmembrane and coiled-coil domain family 1)
- TMEM9 (transmembrane protein 9)
- TSG101 (tumor susceptibility 101)
- VPS28 (VPS28 subunit of ESCRT-I)
- VPS37A (VPS37A subunit of ESCRT-I)
- VPS37B (VPS37B subunit of ESCRT-I)
- VPS37C (VPS37C subunit of ESCRT-I)
- VPS4B (vacuolar protein sorting 4 homolog B)
